# FOSL1 (FOS like 1, AP-1 transcription factor subunit) (part 1 of 2)

Organism: Homo sapiens
Source: UniBind robust binding sites
Method: ChIP-seq peaks with a well-placed motif match, within 1000 bases of a transcription start site; from most of the collection's experiments

Genes with a site, most supported first (4345):
AL139287.1, KLHL21, CAMTA1, ENSG00000237436, ENO1, ENO1-AS1, CLCN6, MTHFR, DHRS3, AC254633.1, ENSG00000288927, SH2D5, AL663074.1, LINC00339, LINC01635, ENSG00000289694, MIR4425, GPR3, WASF2, PHACTR4, LINC01778, TRAPPC3, MAP7D1, STK40, RIMKLA,
LOC107984948, RNU5D-1, DYNLT4, ENSG00000290041, MAST2, ENSG00000237352, SPATA1, GNG5, GBP2, F3, ENSG00000288736, AHCYL1, TMIGD3, AL591742.2, MCL1, S100A10, ENSG00000238279, S100A2, LMNA, TAGLN2, LAMC1, LOC124900414, AL592146.1, SLC45A3, LAMB3,
RNU5A-8P, LINC02608, AC092803.1, AC092803.4, CAPN2, AL360006.1, AL160408.4, ENSG00000289377, ENSG00000258082, B3GALNT2, VIM, KIAA1217, RN7SKP241, ENKUR, ITGB1-DT, HMGB1P50, AC069547.2, JMJD1C, ENSG00000279406, ENSG00000225652, SLC25A28, ENSG00000260475, DNMBP, ITPRIP, FANK1-AS1,
PKP3, ENSG00000289518, LINC02709, LOC124902629, ENSG00000289919, CELF1, AP001363.2, SLC3A2, PPP1R14B, PPP1R14B-AS1, PPP2R5B, SLC25A45, ENSG00000289259, ENSG00000289883, RIN1, CLCF1, ENSG00000256514, AP003419.3, FADD, SLC36A4, POGLUT3, CENATAC, PRDM10, PRDM10-DT, AC005293.1,
AC022509.4, ENSG00000255968, SLC38A4-AS1, AC008083.2, RPAP3, ENSG00000257433, HDAC7, TUBA1C, ENSG00000258101, ITGA5, CD63, CD63-AS1, STAT6, BEST3, LOC105369908, AC138123.1, AC084018.2, LOC105370047, MIR5188, PARP4, LNX2, ENSG00000186184, TEX26-AS2, PRECSIT, ZNF219,
ENSG00000256221, TRAJ8, TRAJ7, AL133313.1, RBM25, ENSG00000258813, MIDEAS, AC013451.2, EIF3J, EIF3J-DT, ENSG00000259712, ENSG00000240163, ANXA2, SMAD3, ISG20, RN7SL346P, LINC01585, RHBDF1, TNFRSF12A, CLDN6, UBALD1, AC087190.2, ABCA15P, ENSG00000283421, ALDOA,
AC093512.1, LOC100421259, MT2A, ENSG00000260851, PLEKHG4, IST1, BCAR1, CMIP, OSGIN1, COTL1, ANKRD11, ANKRD11-AS2, TUBB3, AC092143.2, ACADVL, DLG4, KCTD11, SACK1G, LINC03146, RFFL, SLFN12, KRT15, ANKRD40, NME1-NME2, NME1,
MGAT5B, SEPTIN9, ENSG00000267737, NPLOC4, ENSG00000262001, DLGAP1-AS6, ENSG00000267764, ENSG00000252284, AC090409.1, SERPINB8, LOC105372165, ENSG00000266304, LINC01910, ENSG00000290068, ENSG00000289543, KEAP1, CCDC159, YJU2B, IQCN, ENSG00000280023, CAPNS1, SERTAD1, AC010271.2, COQ8B, AXL,
ERCC1, MIR3190, MIR3191, TPRX2, EMP3, PPP1R15A, AC010327.5, AC010327.7, ZNF274, ROCK2, FOSL2, LINC03063, RNU6-951P, RTN4, RNU6-634P, ENSG00000288986, SPRED2, CAPG, LOC105373496, FHL2, AC017002.6, PAX8, AC068282.2, GPR39, UBXN4,
DHRS9, CASP8, NBEAL1, AC009955.2, ENSG00000234193, SRXN1, PRNP, BFSP1, HM13-AS1, AL121583.1, Y_RNA, AL161937.1, LINC01275, LINC01271, MIR155, ENSG00000156273, ENSG00000237945, CLDN14-AS1, ENSG00000289221, PDXK, RNU6-564P, AC004832.4, AC004832.5, MYH9, MICALL1,
TNRC6B, LOC730668, LOC124905134, TBC1D22A, BX539320.1, ENSG00000228242, ENSG00000290044, AC099541.1, COL7A1, P4HTM, LOC124909376, ENSG00000174840, AC092418.2, GBE1, AC026341.1, SLC49A4, HSPBAP1, ENSG00000289351, SLC35G2, ZBTB38, LINC02026, ENSG00000214145, WDR1, RBPJ, TLR6,
RNU7-11P, LINC02265, ANKRD17, ENSG00000284968, EIF4E, SGMS2, AC078850.2, SH3D19, PALLD, ENSG00000279450, OSMR, ENSG00000249740, AC008875.3, TNPO1, HEXB, AC123595.1, AC123595.2, LUCAT1, Metazoa_SRP, VTRNA1-1, ENSG00000292256, GNPDA1, LARP1, PRR7, ENSG00000246334,
TGILR, CAP2, KCTD20, PXT1, ENSG00000231881, LOC128092246, DST, LINC02542, LAMA2, AHI1, AHI1-DT, TNFAIP3, ENSG00000237499, ENSG00000289851, RAET1E, FBXO5, AL080276.2, CNKSR3, LOC101928868, EZR, EZR-AS1, AL627422.2, ENSG00000223485, SUN1, MICALL2,
ENSG00000225981, DAGLB, IGF2BP3, CREB5, ENSG00000227014, LINC03211, UPP1, ZKSCAN1, TRIP6, MIR6875, LINC02577, IFRD1, CAV2-DT, ENSG00000224897, LINC-PINT, CTSB, CLU, ANK1, ENSG00000289514, ENSG00000253395, AP001330.1, AP001208.1, KLF10, ENSG00000253669, ENSG00000251003,
ENSG00000253227, RN7SL329P, TRIB1, PVT1, LY6K, PLEC, ENSG00000289159, LOC101927234, ENSG00000289123, AL133477.3, MSANTD3, PHF19, GSN, AL359636.1, AL359636.2, PTPA, AL161785.2, LINC01503, LOC124900275, ZNF674-AS1, ZNF674, WDR45, ENSG00000288053, SRPX2, IKBKG,
FUNDC2, PLEKHG5, RERE, ENSG00000232912, PIK3CD-AS2, CTNNBIP1, MFN2, AL096840.2, ENSG00000227959, LINC02596, LYPLA2, RPS6KA1, SFN, AC092265.1, ENSG00000229167, SPOCD1, MIR6732, AL356379.2, OOSP1P1, TTC39A, AL603840.1, PTGFR, AL353651.1, KYAT3, RBMXL1,
GCLM, SLC44A3-AS1, AL450468.2, CHI3L2, LOC105378933, AL139420.2, ENSG00000244619, AL450992.1, RAB13, ENSG00000285641, IL6R, IL6R-AS1, SHC1, CKS1B, ENSG00000289103, ENSG00000288835, BCAN-AS2, CRABP2, AL590666.1, ENSG00000290105, ENSG00000228917, DEDD, ENSG00000289141, FCRLB, MGST3,
ENSG00000285622, DNM3, Z97198.1, RNU6-307P, ENSG00000289432, ABL2, GLRX2, ENSG00000232296, AC244034.2, ENSG00000271680, ENSG00000203706, AL034351.3, LOC124904546, PCNX2, ENSG00000251508, AL161640.1, MAP1LC3C, ENSG00000289994, ENSG00000233117, MANCR, ENSG00000242147, IL15RA, ENSG00000234811, UBE2D1, AC022387.2,
ENSG00000289592, SNCG, ENSG00000272734, TM9SF3, ERLIN1, SFXN3, CALHM3, SH3PXD2A-AS1, CACUL1, ENSG00000234569, BAG3, ENSG00000226900, CD151, AC051649.1, KCNQ1-AS1, SLC67A1, PHLDA2, PPFIBP2, DENND2B, ENSG00000255159, AMPD3, AC124276.1, CYP2R1, RCN1, ENSG00000284969,
CD59, ENSG00000255443, MIR3973, ALKBH3-AS1, AC087521.3, CHRM4, LPXN, ENSG00000289621, LOC102723575, LINC02739, ENSG00000255139, STX3, FKBP2, LOC114841035, ENSG00000290057, LTBP3, FOSL1, MIR6860, GSTP1, ENSG00000260877, PDE2A-AS1, GDPD5, SYTL2, MED17, MAML2,
YAP1, RBM7, C11orf71, ENSG00000255663, FXYD2, AP001267.4, AP004609.1, TRIM29, MIR100HG, VWA5A, ROBO4, ENSG00000256540, ENO2, SLC2A14, ENSG00000290484, GABARAPL1, RPL37AP9, EMP1, ARHGDIB, EPS8, LINC00941, SLC38A2, SLC38A2-AS1, RAPGEF3, SLC48A1,
KRT80, KRT7-AS, KRT8, KRT18, IGFBP6, ENSG00000289854, MMP19, ERBB3, ENSG00000274823, BAZ2A, DDIT3, LOC128125814, ENSG00000225422, AC011601.1, TBC1D15, GLIPR1L2, ENSG00000257497, ENSG00000257725, LINC01619, MIR5700, MIR7844, LINC02410, ARL1, NT5DC3, ENSG00000257327,
AC089983.2, TXNRD1, NUAK1, SDSL, WSB2, CIT, SRSF9, RNF10, LOC128071547, PSMD9, ENSG00000256950, AC069503.4, ENSG00000256128, UBE2L5, ELF1, NAA16, ENSG00000230731, ENSG00000289852, CCDC70, IPO5, ENSG00000285448, TMTC4, ENSG00000290808, ADPRHL1, ENSG00000214900,
DMAC2L, GNPNAT1, GNPNAT1-DT, ENSG00000258503, AL365295.2, PAPLN, LINC01629, ENSG00000284959, AL136040.2, AL049839.3, AL158800.1, LOC124903422, ENSG00000258404, LINC00239, ENSG00000289862, EIF5, ENSG00000291313, MIR4710, CYFIP1, AC013356.3, SHC4, RNU6-90P, AC018904.2, LINC02205, NPTN,
PPCDC, EFL1, MIR5587, ECI1, AC018767.1, LITAF, AC010333.3, BMERB1, XPO6, ZNF764, ADCY7, ADGRG1, LOC388282, ENSG00000260156, LINC01572, PKD1L2, GSE1, RILP, CAMKK1, ARRB2, ENO3, SPAG7, WRAP53, TP53, ALOXE3,
AC118755.1, GAS7, AC005703.2, MIR1288, MAP2K3, KSR1, RAB34, SSH2, EFCAB5, BLMH, DUSP14, GRB7, NR1D1, AC019349.1, SP6, ENSG00000263798, SPOP, MSI2, MILR1, ENSG00000289587, AC006947.1, ENSG00000227036, RNA5SP448, SLC25A19, SAP30BP-AS1,
H3-3B, AC087289.5, MFSD11, SRSF2, AC100791.1, LOC124904076, BAIAP2, SLC16A3, QTGAL, METRNL, TGIF1, AP000864.1, GNAL, AP005137.2, TUBB6, TTC39C, ENSG00000289867, ENSG00000280365, BCL2, KDSR, KDSR-DT, ENSG00000264116, MIDN, ENSG00000288704, AC005256.1,
ATP8B3, PLEKHJ1, SF3A2, MIR6789, RNU6-993P, GNA15-DT, MFSD12, AC005786.2, MYDGF, AC022146.2, RAB3D, TMEM205, ENSG00000267582, ENSG00000267147, ENSG00000273654, GDF15, HOMER3, ENSG00000269019, AC092067.1, GATAD2A, FXYD5, ENSG00000289845, PLAUR, ZNF227, NKPD1,
RSPH6A, SLC1A5, NPAS1, BBC3, AC026803.2, MYADM, EPS8L1, PTPRH, SBK3, ENSG00000239899, AC009486.1, CCDC121, GPN1, ENSG00000227938, LINC01913, AC009236.1, ENSG00000239332, LOC105369165, ACYP2, RNU6-105P, LBX2, LBX2-AS1, EVA1A-AS, VAMP5, TMEM127,
ENSG00000237753, LINC01823, SFT2D3, ENSG00000229143, ACVR1, PSMD14, PSMD14-DT, ENSG00000234663, HECW2, SATB2, SATB2-AS1, CFLAR, RNU6-474P, LINC01963, MIR4439, SP140L, ENSG00000230385, AC012076.1, ENSG00000274949, LOC128706665, DSTN, ENSG00000237259, ENSG00000279164, XPOTP1, TRPC4AP,
RPN2, MROH8, SRC, AL359555.2, RNU6ATAC38P, B4GALT5, SLC9A8, LINC01270, RN7SL672P, RIPOR3-AS1, MIR4756, EEF1A2, APP, MAP3K7CL, AF124730.1, KRTAP21-3, RCAN1, RUNX1-AS1, ENSG00000159216, B3GALT5, AF064860.1, ZNRF3-AS1, LOC105372988, POLR2F-AS1, MAFF,
SUN2, APOBEC3B, TMA7B, RANGAP1, BHLHE40, BHLHE40-AS1, HRH1, PPARG, TMEM43, RNU6-454P, ANKRD28, TGFBR2, CSRNP1, AC092053.2, ZBTB47, LOC124906232, ENSG00000232455, LINC02009, CCDC12, UCN2, IP6K2, ENSG00000273356, SPATA12, ARL6IP5, ENSG00000285635,
RPL24, ENSG00000244119, ALCAM, ARHGAP31-AS1, ENSG00000275348, RAB7A, AC097105.1, LOC101928105, SIAH2, ENSG00000289005, KPNA4, KRT8P12, ENSG00000287899, AC084211.1, AP2M1, EIF4G1, IGF2BP2, AC069213.1, TNK2, TM4SF19, ENSG00000273331, RN7SL738P, RNF168, RNU6-821P, ENSG00000249673,
WDR19, ENSG00000249207, RNA5SP160, SNORA26, DANCR, LOC107986281, MIR4449, LNX1-AS2, ENSG00000283156, ENSG00000290817, GRSF1, BMP2K, ANTXR2, PRKG2-AS1, PLAC8, GPAT3, ENSG00000243280, ENSG00000289869, SLC7A11, IL15, ANAPC10, ABCE1, ENSG00000285713, ARHGAP10, PSME2P3,
LINC01179, DDX60L, AC080188.1, AC012055.1, MIR4276, AGA-DT, AC074194.1, ACSL1, RAI14, OXCT1, NIM1K, ENSG00000249069, ENSG00000280159, IL31RA, ANKRD55-AS1, ENSG00000250961, ENSG00000248288, ENSG00000248884, ST13P12, MEF2C, ADGRV1, MIR583, CAST, AC020900.1, NREP,
ARL14EPL, FNIP1, ENSG00000273217, ENSG00000279584, SLC22A4, LINC02863, ENSG00000288758, VTRNA1-2, FGF1, SH3RF2, GRXCR2, ENSG00000241907, NDST1, SYNPO, AC091820.2, LINC01366, LOC105377730, ENSG00000248996, HNRNPH1, GMDS, GMDS-DT, MIR4645, LINC01011, ENSG00000271361, ENSG00000288612,
ENSG00000230570, ENSG00000219993, TFAP2A, GCNT2P1, RNF182, ENSG00000289863, LNC-LBCS, TDP2, ACOT13, ZSCAN31, ENSG00000289467, ENSG00000290051, MDC1, TUBB, PSORS1C1, CLIC1, C2-AS1, ENSG00000225914, BRD2, AL645941.1, HSD17B8, ENSG00000288879, TCP11, MIR7111, ENSG00000164393,
EFHC1, GCLC, PRIM2, SCAT8, CD109, CD109-AS1, ENSG00000230309, ENSG00000279659, MIR587, ENSG00000217041, LINC02541, AL355881.1, ENSG00000234147, ENSG00000257065, STXBP5-AS1, ENSG00000236591, ENSG00000285991, RAET1L, LINC02901, AGPAT4, AL136129.1, AC073957.1, TMEM184A, MIR4648, ENSG00000244167,
HDAC9, AC008080.3, ANLN, MATCAP2, ENSG00000225992, GLI3, PURB, AC004854.2, DDC-AS1, VOPP1, LOC100420647, ZNF3, MUC12-AS1, RNU6-1136P, COG5, PNPLA8, LOC128031837, ENSG00000288640, LINC01392, ENSG00000279086, ENSG00000004866, RNA5SP241, FLNC, LINC00513, LOC101928782,
ZYX, FAM131B-AS2, KRABD3, REPIN1, ENSG00000248538, AC079200.1, LOC101929269, AF131216.5, DEFB135, MIR3926-1, MIR3926-2, ENSG00000289145, AC105046.2, RHOBTB2, CHILL1, MIR6876, LOC101929470, SARAF, AC044849.1, LINC03042, HGSNAT, ENSG00000233858, RB1CC1, RNU6ATAC32P, DNAJC5B,
C8orf44, CSPP1, COPS5, RDH10-AS1, LINC01111, RNU7-174P, CA13, ENSG00000258256, ENSG00000254182, FLJ46284, ENSG00000289653, CTHRC1, TMEM65, PCAT2, LOC124900268, PTK2, DENND3-AS1, ZNF623, AL137071.1, JAK2, PDCD1LG2, RANBP6, GLDC, LURAP1L-AS1, AL355377.4,
ATOSB, TMC1, PSAT1, AL161447.2, ZNF169, RNU6-1160P, KLF4, AKNA, TNC, ENSG00000226604, AL513122.2, RN7SL30P, ZBTB43, NIBAN2, STXBP1, TOR4A, CLCN4, TCEANC, ASB9, SH3KBP1, ACOT9, MAGEB2, AL592164.2, TIMP1, TFE3,
CLDN2, DNASE1L1, PLEKHN1, SCNN1D, ENSG00000233542, ACOT7, KIF1B, AL354956.1, FBXO44, DDI2, EPHA2, UBR4, ENSG00000283234, GALE, ZNF683, TENT5B, ENSG00000233975, XKR8, AL512288.1, RCC1, TMEM200B, LAPTM5, ENSG00000284543, MTMR9LP, ENSG00000290045,
HDAC1, AC114489.1, ZMYM1, ENSG00000235549, RNA5SP44, LINC02811, RLF, ZFP69B, SNORD46, SNORD38A, BTBD19, LINC01144, EFCAB14-AS1, RNA5SP48, AC093424.1, ENSG00000234784, AL691520.1, NEXN-AS1, RNA5SP22, LINC01781, SSX2IP, DDAH1, AC092807.2, AC092807.3, GTF2B,
ZNF326, ENSG00000228175, MIR760, DNTTIP2, AC099670.3, DDX20, LOC101928718, LINC02884, PHTF1, MIR942, OTUD7B, ECM1, RPS27AP6, PIP5K1A, S100A3, S100A4, S100A16, SLC39A1, MIR6737, SLC50A1, ARHGEF2, ARHGEF2-AS1, ENSG00000232879, FCRLA, ENSG00000227243,
AL356441.1, CD247, ENSG00000234604, ENSG00000288139, ENSG00000227177, AL139142.1, RC3H1, RC3H1-DT, LAMC2, ENSG00000235083, ENSG00000232212, ASCL5, ENSG00000237074, CD55, ENSG00000227925, CNIH4, LINC00184, LINC01132, TBCE, LOC124904559, ENSG00000224727, RN7SL148P, ZMYND11, WDR37, ENSG00000289882,
ENSG00000229672, CELF2, ENSG00000279819, ENSG00000279029, RN7SL241P, ZNF438, ZEB1, ZEB1-AS1, BMS1, RNU6ATAC11P, ALOX5, NCOA4, ARID5B, EGR2, MYPN, SRGN, AIFM2, PALD1, MRPS16, ENSG00000227540, USP54, AC073389.1, ENSG00000277981, ZMIZ1, ENSG00000271880,
AL136982.7, ANKRD22, IFIT3, KIF20B, AL157400.3, OLMALINC, ENSG00000289301, POLL, DPCD, ACSL5, ENSG00000234017, CASP7, AL139407.1, AL731566.3, TACC2, RNU6-728P, FAM24B-CUZD1, RPL5P28, LOC124906938, DEAF1, EPS8L2, PRADX, CAVIN3, AC091564.6, ENSG00000254554,
LINC02547, MICAL2, MIR6073, LINC02742, AL135934.1, TRIM44, ACCS, PRDM11, SLC39A13, YPEL4, ENSG00000280010, RN7SKP192, FADS3, TMEM179B, AP001160.3, ZFTA, NEAT1, SPTBN2, SYT12, ALDH3B1, MYEOV, LINC01537, P2RY6, GDPD4, GAB2,
TENM4-AS1, RAB30, RAB30-DT, ANKRD42, ENSG00000254794, ENSG00000278953, MMP10, MMP1, MSANTD4, PTS, REXO2, PAFAH1B2, AP000757.2, PHLDB1, USP2-AS1, AP001977.1, MIRLET7A2, AP001970.1, GRAMD1B, AC005912.2, AC005865.2, ENSG00000291189, RPS20P29, C3AR1, RASSF8,
AC022509.3, ENSG00000290042, BICD1, BICD1-AS1, ENSG00000274293, KIF21A, ENSG00000257906, AC121338.1, VDR, AQP5-AS1, LIMA1, ENSG00000257531, MIR1293, RNU6-1273P, SMAGP, CELA1, ENSG00000257649, KRT5, ENSG00000285692, HOXC10, ENSG00000251151, ENSG00000273049, RDH5, RAB5B, MYL6B,
ENSG00000278400, LOC390332, XPOT, TBK1, AC135279.4, RASSF3-AS1, GRIP1, AC073530.1, SLC35E3, MDM2, LINC02882, AC010201.1, ENSG00000257345, LTA4H, RN7SKP11, SLC25A3, TXNRD1-AS1, SLC41A2, SLC8B1, HSPB8, GCN1, RPLP0, RPS20P31, RNF34, LINC02985,
CLIP1, ENSG00000289831, DENR, AC068790.2, AC068790.5, GOLGA3, GJB2, LOC101927375, PSPC1P2, DCLK1, LINC00547, KBTBD6, KBTBD6-DT, KBTBD7, ENSG00000271216, LINC01198, ENSG00000176124, ENSG00000289204, LINC00460, AL445649.1, TUBGCP3, TRAC, ABHD4, AC243965.2, ENSG00000280129,
KHNYN, CBLN3, AL136298.1, BAZ1A-AS1, SEPTIN7P1, FOXA1, TTC6, ENSG00000258998, ENSG00000289531, ENSG00000258711, ENSG00000258537, AL163953.1, KTN1, CCDC198, ENSG00000258989, LINC03033, LINC01303, PLEKHG3, ENSG00000258623, LOC107984709, AC004817.3, LINC02274, GPATCH2L, AC016526.4, LINC02288,
STON2, AL049775.2, AL049775.3, TDP1, AL121612.1, ENSG00000258793, CCDC85C, EML1, AL355836.2, BAG5, KLC1, ENSG00000279140, AC127522.1, LOC105370764, ENSG00000280396, ENSG00000261635, ENSG00000259380, SPRED1, LOC105370777, EIF2AK4, ENSG00000137843, ENSG00000251161, SPTBN5, LOC105370792, FRMD5,
TRIM69, SPPL2A, CYP19A1, MAPK6, MAPK6-DT, ENSG00000278513, SLTM, ENSG00000273721, AC007950.2, MAP2K1, SMASR, AAGAB, IQCH, ENSG00000259265, UACA, LOC124903523, STRA6, ARID3B, ENSG00000187812, ENSG00000291009, ENSG00000278991, IL16, ENSG00000289704, AC115102.1, MFGE8,
ABHD2, AC013565.3, FURIN, ENSG00000289464, NR2F2-AS1, ARRDC4, AC015660.5, MPG, AL023881.1, SSTR5, SSTR5-AS1, NHERF2, DNASE1, TRIDDENT, HMOX2, GRIN2A, SNX29, NPIPB2, ENSG00000175604, AC026401.2, VPS35L, ENSG00000261045, ENSG00000284685, ENSG00000198106, ENSG00000289029,
ENSG00000238045, HERPUD1, ENSG00000246898, AP1G1, ATXN1L, ENSG00000261227, WDR59, LINC01227, AC136285.3, VPS9D1, URAHP, MIR22HG, RAP1GAP2-AS1, TRPV3, PFN1, MIR6864, MIR6865, CD68, CNTROB, MIR548H3, CDRT8, ALDH3A2, AC015726.1, AC068418.1, SPAG5,
ENSG00000227543, RPL23A, CORO6, ENSG00000263370, AC127024.2, AC127024.3, EVI2B, ENSG00000289110, SYNRG, AC243585.2, CCR7, KRTAP2-3, KRTAP2-4, KRT16, STAT5B, MPP3, PYY, NAGS, MIR6782, ENSG00000267446, AC068234.3, ENSG00000263293, OSBPL7, AC018521.3, DLX4,
TMEM100, CUEDC1, VEZF1, MTMR4, ENSG00000289147, CLTC, AC091271.1, RGS9, ARSG, GPRC5C, SLC16A5, MIR4738, UNK, TRIM65, AC087289.2, SRP68, UBALD2, SPHK1, MXRA7, AC005837.4, SEC14L1, SNHG20, SCARNA16, MIR6516, LOC400622,
RN7SL454P, CYTH1, C1QTNF1-AS1, ACTG1, ENSG00000289182, AC139149.1, HGS, ARL16, SLC25A10, MAFG, MILIP, ENSG00000177337, ENSG00000263682, RPL23AP77, OSBPL1A, DTNA, MOCOS, ENSG00000267101, MYO5B, ENSG00000267591, AC027097.2, NEDD4L, RNU6-567P, SERPINB7, AC015819.2,
FSTL3, MISP, ARID3A, TJP3, DPP9, NDUFA11, ENSG00000267740, AC011511.3, PDE4A, ENSG00000267082, MIR7974, ENSG00000269693, ADGRL1-AS1, TPM4, BABAM1, ENSG00000269307, AC010463.3, ENSG00000288731, ENSG00000289246, HSPB6, PROSER3, WDR62, SPINT2, ECH1, PCAT19,
KCNN4, ZNF222, ENSG00000267022, ENSG00000267144, ZNF233, ZNF235, VASP, EML2-AS1, DMPK, DACT3-AS1, SULT2B1, AC026803.1, ENSG00000267685, ENSG00000269706, KLKP1, DNAAF3-AS1, SSC5D, ZSCAN22, LOC105372480, ENSG00000233684, TMEM18, AC144450.1, EIPR1, AC108488.1, ENSG00000290023,
RRM2, AC092687.2, RNA5SP85, ENSG00000235497, RPS13P4, CLIP4, LTBP1, LINC01914, SOCS5, ENSG00000222005, EPCAM, AC092839.2, LGALSL, ENSG00000223935, AC007880.1, RN7SL635P, VTRNA2-2P, AAK1, PCBP1-AS1, ENSG00000235035, DYSF, C2orf78, PCGF1, LINC01291, TSGA10,
LIPT1, ENSG00000273155, CREG2, MRPS9-AS1, LIMS1, AC011753.2, ENSG00000278962, LINC01191, RALB, RNU4ATAC, ENSG00000265451, LYPD1, QTMAN, ZEB2, ZEB2-AS1, ENSG00000275372, AC079790.1, PKP4-AS1, TANK, AC008063.2, ENSG00000254552, KLHL41, LINC01960, CHN1, NFE2L2,
ENSG00000234595, AC006460.1, AC005540.1, COQ10B, CLK1, SNORD70, SNORD70B, FASTKD2, MDH1B, ENSG00000237892, ENSG00000229647, ENSG00000223725, ABCA12, LINC00607, MARCHF4, ENSG00000233143, MIR375, CFAP65-AS1, DNAJB2, PTPRN, AC062015.1, LOC124907995, ENSG00000283451, SNPH, SDCBP2,
SDCBP2-AS1, AL359916.1, ENSG00000241690, C20orf141, AL158042.1, MCTS2, CNBD2, ENSG00000235408, ZHX3, MIR3646, SDC4, TNNC2, CEBPB-AS1, PTPN1, ZNF217, ENSG00000223669, TPD52L2, ENSG00000290226, UCKL1, MYT1, ENSG00000288555, MIR99AHG, ENSG00000226580, AP001596.1, GRIK1-AS3,
LOC124905013, DSCR9, ENSG00000205622, ABCG1, TFF1, AP001053.1, ENSG00000289546, ENSG00000288842, LOC101928796, MED15, SERPIND1, ENSG00000253823, CRYBB2P1, LINC01638, ENSG00000289489, HSCB, CHEK2, ENSG00000249590, Z82244.2, Z82244.1, LOC124905119, ACO2, PACSIN2, SCUBE1-AS1, ENSG00000273272,
ENSG00000289947, ITPR1, LOC102723663, VGLL4, NEK10, KLHL25P1, OSBPL10-AS1, OSBPL10, ZNF860, LZTFL1, CCRL2, CCR5AS, ZNF589, SLC26A6, GPX1, IQCF1, STAB1, SLMAP, PRICKLE2-AS3, KBTBD8, AC020655.1, RN7SL418P, RNU6-488P, COL8A1, RDUR,
AC079382.2, ENSG00000239455, ENSG00000241257, ZBED2, ENSG00000240766, C3orf52, ZBTB20, AC112482.2, AC117383.1, PLS1, PLOD2, ENSG00000279320, TM4SF1, TM4SF1-AS1, TM4SF4, ENSG00000290079, LEKR1, LINC00880, ARL14, AC026316.2, NCEH1, AC108667.2, LINC02015, B3GNT5, ETV5,
FETUB, ENSG00000197099, ENSG00000226652, BCL6, AC080129.1, LRRC15, LINC00885, ENSG00000289219, RNU6-910P, DRC9, LMLN, SLC49A3, STX18, STX18-AS1, RNA5SP152, CLNK, ENSG00000250634, RPL31P25, KCNIP4, ENSG00000248343, LOC124900179, PGM2, AC108471.3, SMIM14, SMIM14-DT,
N4BP2, ENSG00000205794, RPL37P14, LINC02380, TMPRSS11F, FTLP10, SLC4A4, CXCL8, ODAPH, SHROOM3, ANXA3, ENSG00000239793, AC073840.1, AC104063.1, ABCG2, ENSG00000249049, TET2, MCUB, ENSG00000288685, USP53, ENSG00000178636, LOC101927259, SCOC, TRIM2, ENSG00000250771,
ENSG00000287226, TMEM144, RXFP1, RAPGEF2, NAF1, ENSG00000289249, CLCN3, SPATA4, WWC2-AS1, TRIML2, AC122719.3, LINC02236, LINC02226, MIR4458HG, AC091965.1, LOC100419318, AC027335.1, CCT5, ATPSCKMT, LINC02223, LOC124900637, SLC1A3, EGFLAM-AS5, ENSG00000188850, PELO-AS1,
ELOVL7, ZSWIM6, LOC124900212, AC093278.2, MIR4280, ENSG00000250156, MCTP1, ENSG00000250362, AC024587.2, DMXL1, ENSG00000249494, SNCAIP-AS3, PITX1-AS1, TGFBI, CTNNA1, CTNNA1-AS1, PSD2-AS1, VTRNA1-3, SPINK13, SH3TC2, MIR584, SH3TC2-DT, LINC01470, ADAM19, ENSG00000249738,
ENSG00000289702, ENSG00000288615, AC110011.1, AC008429.3, LINC01411, ENSG00000280139, PDLIM7, ENSG00000233937, AL033381.2, ENSG00000230438, GCNT2, LINC01108, RNU6-263P, LOC105374971, H4C3, ZSCAN9, HLA-V, HLA-G, DDX39BP2, PPP1R11, PPP1R18, HCG27, AL662844.4, GPANK1, NEU1,
CUTA, NUDT3, CDKN1A, DINOL, MTCH1, MIR4462, GLO1, MDFI, CCND3, BICRAL, CNPY3, ENSG00000287825, MAD2L1BP, MRPS18A, LOC105375070, LINC01564, IBTK, ENSG00000284999, ENSG00000237234, AL357514.1, ENSG00000218180, HSF2, LOC124901391, PKIB, SMPDL3A,
RBM11P1, ENSG00000290029, PDE7B-AS1, PERP, LOC102723690, ENSG00000276680, ENSG00000226193, RNU6-293P, ENSG00000287656, AL445307.1, Z97205.1, ENSG00000226445, PHF10, AL354892.1, AL354892.2, AC006482.1, RAPGEF5, IL6, IL6-AS1, SNORD93, LINC02981, ENSG00000196295, ENSG00000251802, MRPS24, LOC730338,
EGFR, LIMK1, SNORA14A, YWHAG, SRI, AC000065.2, ENSG00000278388, ENSG00000231170, KPNA7, CYP3A5, MIR4653, ENSG00000243193, ENSG00000243243, ST7-OT4, ST7-AS1, ENSG00000273596, ENSG00000275359, ENSG00000277583, ENSG00000288635, NDUFA5, ENSG00000289434, CPA4, CALD1, STMP1, CREB3L2,
TRBV12-2, TRBV30, ENSG00000289938, NOS3, AGAP3, INSIG1, INSIG1-DT, PRAG1, C8orf74, DLC1, AP006248.6, AC105206.1, C8orf58, ERLIN2, LOC102723701, AC087623.3, AC067817.1, RPL7AP80, SDCBP, RPS5P5, AC084346.1, ENSG00000278914, ANKRD46, SLEAR, LOC101927413,
AC084114.1, SNTB1, HAS2-AS1, AC037486.1, ENSG00000253819, RN7SKP155, LOC105375750, MIR1208, AF228727.1, NDRG1, ENSG00000280326, THEM6, LNCOC1, ENSG00000255050, ZNF7, KANK1-AS1, SMARCA2, ECM1P1, AL513412.1, FOCAD, FOCAD-AS1, AL451137.2, AQP3, ENSG00000287287, TJP2,
MAMDC2, GCNT1, RPS20P25, UBQLN1, UBQLN1-AS1, ENSG00000229694, AL158071.4, ASPN, IPPK, AL807757.2, CTSV, TRMO, AL499604.1, ECPAS, RN7SL430P, CUTALP, TRAF1, LHX6, LOC613206, AL356309.2, URM1, AL391056.2, ENSG00000288956, FUBP3, RXRA,
MIR4669, AL669970.2, LINC02846, ENSG00000148362, ENTPD2, SSNA1, ANAPC2, EXD3, NOXA1, CSF2RA, ENSG00000287171, RNU6-800P, ENSG00000229083, GEMIN8, ENSG00000214111, KDM5C, ZXDB, PBDC1, DIAPH2-AS1, ACSL4, ELF4, ENSG00000284994, ARHGEF6, ENSG00000232725, IRAK1,
MIR718, ENSG00000290385, AL645608.2, LINC01770, CDK11A, ENSG00000227775, LINC01345, ENSG00000233304, KCNAB2, MIR4252, ENSG00000228750, RNU1-8P, TNFRSF9, ENSG00000270330, ERRFI1, EIF2S3P1, TNFRSF8, VPS13D, KAZN, AL109627.1, ENSG00000290851, PADI4, SLC66A1, AKR7A2, UBXN10,
TEX46, HNRNPR, LOC107984928, AL590609.3, SRSF10, CLIC4, AL020996.3, SH3BGRL3, SYTL1, AL357500.1, RN7SL371P, TINAGL1, EIF3I, TMEM234, ZNF362, GJB3, ZMYM6, ENSG00000271741, C1orf216, LSM10, AIRIM, RRAGC, RRAGC-DT, MACF1, HPCAL4,
RNU7-121P, GTF2F2P2, GUCA2A, FOXJ3, CCDC30, ARTN, RNU6-369P, MIR5584, RNU5F-1, PTCH2, UROD, MMACHC, CCDC163, PRDX1, ENSG00000227857, TAL1, RNF11, CC2D1B, AL513218.2, GLIS1, NDC1, LINC02784, TTC4, TTC22, AC096536.3,
DHCR24, ENSG00000233203, AC096536.2, AL353681.1, LINC01767, ROR1-AS1, LINC01359, ENSG00000248458, RNU6-1031P, GADD45A, AC104458.1, MGC27382, LINC01362, PRKACB, SAMD13, AC092807.1, GBP3, LRRC8B, AL596214.1, RN7SKP123, ENSG00000224093, BCAR3, ENSG00000178596, AL445928.2, AL589990.1,
NTNG1, ENSG00000289612, VAV3, ENSG00000226822, TAF13, CELSR2, MYBPHL, PSMA5, ENSG00000235045, EPS8L3, ENSG00000228420, SLC6A17, ENSG00000273373, LRIF1, AL360270.3, WDR77, ATP5PB, RAP1A, BCL2L15, ENSG00000225650, VTCN1, PHGDH, ZNF697, ENSG00000290999, HJV
